Organism: Mus musculus
Source: Alliance of Genome Resources disease annotations
Evidence codes: IEA electronic annotation

Associated genes (5):
- Brf1 (BRF1, RNA polymerase III transcription initiation factor 90 kDa subunit): implicated via orthology, IEA based on Brf1 (Rno)
- Ccn2 (cellular communication network factor 2): marker via orthology, IEA based on CCN2 (Hsa)
- Antxr2 (anthrax toxin receptor 2): implicated via orthology, IEA based on ANTXR2 (Hsa)
- Pdgfra (platelet derived growth factor receptor, alpha polypeptide): implicated via orthology, IEA based on PDGFRA (Hsa)
- Serpine1 (serine (or cysteine) peptidase inhibitor, clade E, member 1): implicated via orthology, IEA based on SERPINE1 (Hsa)

Further genes annotated to more specific terms (18):
Ada, Apc, Bcl2l1, Bet1l, Col4a1, Col4a2, Col6a3, Dapk1, Gstm1, Gstm2, Gstm3, Gstm6, Irs1, Men1, Ntm, Nuak1, Tnrc6b, Tsc2

Disease: fibroma
A connective tissue benign neoplasm composed of fibrous or connective tissues that derives from mesenchymal tissue.
Identifier: DOID:0050871
Synonyms: fibromas; fibromatoses; fibromatosis; Fibromyxoma; fibromyxomas; myxofibroma
Parent terms: is a connective tissue benign neoplasm; is a Fibrous Tissue Neoplasms
Child terms with annotated genes: uterine fibroid (16); ossifying fibroma (1); Aggressive Fibromatosis (1)
